Organism: Homo sapiens
Source: Harmonizome dataset HMDB Metabolites of Enzymes
Set type: metabolite
Association: protein-metabolite associations by manual literature curation
Measurement: association by literature curation

Genes (7):
- ABCB1 (ATP binding cassette subfamily B member 1)
- CYP1A2 (cytochrome P450 family 1 subfamily A member 2)
- CYP2B6 (cytochrome P450 family 2 subfamily B member 6)
- CYP2C19 (cytochrome P450 family 2 subfamily C member 19)
- CYP2C9 (cytochrome P450 family 2 subfamily C member 9)
- CYP2D6 (cytochrome P450 family 2 subfamily D member 6 (gene/pseudogene))
- CYP3A4 (cytochrome P450 family 3 subfamily A member 4)

Set: Lopinavir
Link: http://www.hmdb.ca/metabolites/HMDB15539
